Set: TE6
Species: Homo sapiens
Database: Harmonizome dataset CCLE Cell Line Gene CNV Profiles
Description: A immortal human esophagus-derived cell line cell that has the characteristics: Highly differentiated squamous carcinoma (esophagus), not transplantable to nude mouse.  A culture submitted to the Cell Resource Center for Biomedical Research was found to be contaminated with mycoplasma. Progeny were cured by Treatments with BM Cyclin and MC210. TKG0257 (Deposited from Tohoku Univ.). (Cell Line Ontology, CLO_0051376)
Set type: cell line
Association: gene-cell line associations by copy number variation of gene across cell lines
Measurement: copy number variation by microarray

High copy number (1640):
MIR877, FLJ46066, SOX2-OT, KRT12, KRT10, HLA-E, EZH1, MIR4675, ABCF1, KRT28, GNL1, SOX2, KRT10-AS1, PRR3, TBC1D29P, LRRC37BP1, KRT26, KRT25, KRT27, KRT24, SSRP1, CNOT12, APLNR, PRG2, PRG3,
P2RX3, SLC43A3, AA06, CATSPER2, NEBL, NEBL-AS1, KRT222, SMARCE1, CCR7, LRRC55, TMIGD1, GOSR1, CPD, OR5AK2, MED19, TMX2, UBE2L6, CLP1, SLC43A1, TIMM10, MIR130A, SMTNL1, SERPING1, YPEL4, RTN4RL2,
ZDHHC5, MRPS18B, ATAT1, PPP1R10, C6orf136, DHX16, TSPAN8, TSC22D2, IDE, OR5AK4P, GOLGA6L9, CSNK1A1P1, RPS17, SNAI2, DLGAP1, TGIF1, DLGAP1-AS1, UBE2Q2P2, TMX2-CTNND1, LOC145845, CA10, LIN52, SLC10A1, MIR4706, LOC100506321,
LRRC37A, ARL17B, MYL12B, MYL12A, MEIS2, MIR4708, FUT8-AS1, IL26, IL22, IFNG, SAXO6, FUT8, CDIN1, SNORD127, FKBP3, MIS18BP1, PRPF39, FANCM, KLHL28, TOGARAM1, CHURC1, GPX2, RAB15, PLEKHG3, SPTB,
CCDC196, GARIN2, TTC9, ADAM20, MED6, ADAM20P1, RIOX1, ADAM21, MAP3K9, SYNJ2BP, ADAM21P1, COX16, SYNJ2BP-COX16, SLC8A3, SMOC1, EIF2S1, PLEK2, LGR5, ATP6V1D, TMEM229B, CORO6, FNTB, MAX, CHURC1-FNTB, CCDC177,
LOC100289511, SRSF5, AKAP13, GPHN, PPP1R13B-DT, RD3L, KIF26A, TDRD9, ASPG, ATP5MJ, MIR203A, MIR203B, EVL, DEGS2, BEGAIN, WDR25, DORIP1, SLC25A47, WARS1, SLC25A29, MIR345, YY1, KIAA0586, L3HYPDH, GPR135,
DACT1, TIMM9, TOMM20L, JKAMP, PSMA3, ARID4A, PSMA3-AS1, SETD3, CCDC85C, CCNK, DAAM1, DDX20, HHIPL1, INKA2-AS1, INKA2, DHRS7, PCNX4, PPM1A, F3, BRDT, GLMN, EPHX4, RPAP2, BTBD8, C1orf146,
ZNF839, KCNH5, RAP1B, SNORA70G, LOC100507250, DYRK2, CAND1, MIR3664, AKAP5, ZBTB25, ZBTB1, TEX21P, HSPA2, PPP1R36, MTHFD1, GBP6, GBP1P1, GBP5, WDR89, RWDD3, TLCD4, VTI1B, RDH11, ERG28, RDH12,
SGPP1, RPL10L, RHOJ, SYNE2, GPHB5, DLGAP5, LGALS3, CCDC198, NAA30, PTPRB, PIGH, ARG2, ZFYVE26, PALS1, PLEKHH1, KCNMB4, CYP46A1, AP5M1, CPSF6, MIR1279, ANKRD13B, TP53I13, GIT1, ABHD15, EFCAB5,
NSRP1, MIR423, MIR3184, CDH7, SLC6A4, BLMH, P2RY13, CKMT1A, ESR2, ERH, SLC39A9, SUSD6, DCAF5, GALNT16, TRAF3, CDC42BPB, PPP1R13B, XRCC3, ZFYVE21, BAG5, AMN, CKB, EIF5, SNORA28, TRMT61A,
KLC1, COA8, EXOC3L4, TNFAIP2, LINC00605, PTGER2, LMO4, LRRC8D, LINC01140, GEMIN8P4, LRRC8C, LRRC8C-DT, LRRC8B, LOC145474, SNORD56B, HS2ST1, PCNX1, NUMB, FFAR3, WDR20, MOK, ZNHIT6, CCN1, ALG14, GPR87,
ANKRD9, CINP, MIR4309, RCOR1, TECPR2, LINC02914, SIX1, SIX6, SIX4, C14orf39, TRMT5, MNAT1, MIR1185-2, MIR376A2, MIR376A1, LINC00523, MIR1193, MIR1197, MIR376C, MIR376B, MIR379, SNORD114-31, SNORD114-30, SNORD114-20, SNORD114-1,
SNORD114-6, SNORD114-5, SNORD114-4, MIR494, MIR337, MIR136, MIR665, SNORD113-1, MIR889, MIR411, SNORD114-14, MIR539, MIR493, MIR495, MIR300, MIR381, MIR380, MIR323A, MIR2392, MIR654, MEG8, MIR543, MIR758, MIR1185-1, MIR487B,
SNORD114-22, SNORD114-23, SNORD114-21, SNORD114-26, SNORD114-27, SNORD114-24, SNORD114-25, SNORD114-28, SNORD114-29, MIR299, DLK1, MIR433, MIR432, MIR431, SNORD113-9, SNORD113-4, SNORD113-5, SNORD113-6, SNORD113-7, SNORD113-2, RTL1, MIR329-2, MIR329-1, SNORD114-8, MIR127,
SNORD114-9, SNORD114-3, SNORD114-2, SNORD114-7, SNORD114-19, SNORD114-18, SNORD114-13, SNORD114-12, SNORD114-11, SNORD114-10, SNORD114-17, SNORD114-16, SNORD114-15, MIR409, MIR485, MIR154, MIR134, MIR770, MIR410, MIR668, MIR369, MIR541, MIR412, MIR496, MIR382,
MIR323B, MIR656, MIR655, MEG3, MEG9, MIR487A, MIR377, CDC50B, LINC00221, ODF2L, CLCA2, SSH2, COL24A1, SERTAD4BP, FERMT2, CCDC175, GNPNAT1, ERO1A, PSMC6, STYX, ACTR10, GFI1, ZFYVE1, DCAF4, RBM25,
SIAH2, CLCA4, ABCD3, ABCA4, ARHGAP29, MIR760, GCLM, CCDC18, TMED5, MTF2, EVI5, DR1, NUDT4B, LOC100131564, SNORD21, PTPRR, SLC38A6, NUP107, FRS2, LYZ, LRRC10, YEATS4, RAB3IP, CCT2, MIR3913-2,
MIR3913-1, BEST3, FSCB, CLBA1, CDCA4, NUDT14, PAPLN, GPR171, P2RY14, LINC01550, ARL17A, PLD4, AHNAK2, EML1, ERICH6, ACTN1, TGFB3, GPATCH2L, IFT43, FLVCR2, BATF, TTLL5, LYSET, MOAP1, SYNE3,
CHGA, GOLGA5, LGMN, GLRX5, SCARNA13, SNHG10, ITPK1-AS1, TCL6, TCL1B, TCL1A, GON7, UBR7, TUNAR, VRK1, COX8C, GSKIP, ATG2B, C14orf132, GSC, BDKRB2, BTBD7, BDKRB1, PAPOLA, AK7, DICER1,
MIR3173, DICER1-AS1, PPP2R5E, CLCA1, NDUFB1, CPSF2, ATXN3, SH3GLB1, KTN1, KTN1-AS1, LINC00520, RPL13AP3, TBPL2, ATG14, FBXO34, PTGDR, SELENOF, CNIH1, CGRRF1, GMFB, MAPK1IP1L, CDKN3, MIR4308, WDHD1, SOCS4,
SAMD4A, GCH1, TLCD4-RWDD3, JDP2, U2AF1L4, PSENEN, IGFLR1, PROSER3, LIN37, ARHGAP33, PRODH2, HSPB6, HIF1A-AS2, SNAPC1, CNOT2, EXOC5, CDC7, HSP90B3P, TXNDC16, GPR137C, GBP3, PRIMA1, SERPINA3, SERPINA4, SERPINA5,
SERPINA13P, IGSF10, SERPINA11, MIR5186, P2RY12, IQSEC3, SIPA1L1, PLEKHD1, EXD2, ZFP36L1, MARK3, SHANK2-AS1, ZC2HC1C, EIF2B2, MLH3, ABCD4, VSX2, PGF, VRTN, SYNDIG1L, RPS6KL1, DLST, MIR4709, NPC2, FCF1,
AREL1, ISCA2, PROX2, LINC02877, LTBP2, LINC01364, NID2, ZNF326, HFM1, BARHL2, ZNF644, DDHD1, HSP90AA1, MIR1247, DIO3, DIO3OS, TMEM260, OTX2, OTX2-AS1, DIPK1A, RPL5, SNORA66, FAM187B, HAMP, USF2,
MIR5196, CD22, FFAR1, MAG, CNN3, LOC729970, TMEM14EP, MIR548Y, LINC00239, BCAR3, PELI2, FNBP1L, LOC100129046, SERPINA6, PPP4R4, SERPINA10, IFI27L2, IFI27, IFI27L1, SERPINA1, FAM181A, FAM181A-AS1, CCDC197, DDX24, OTUB2,
ASB2, RTN1, MIR5580, SYT16, CLCA3P, BTBD6, PSEN1, CLRN1, CLRN1-AS1, DNTTIP2, CRIP1, CRIP2, TEDC1, SLC35E3, MIR4710, GPR132, CEP170B, VESTAR, INF2, ADSS1, ZBTB42, AKT1, SIVA1, JAG2, SERPINA12,
SERPINA9, RIN3, DPF3, ITPK1, SLC24A4, PPP2R5C, CLMN, DHX36, GPR149, FOXN3-AS2, FOXN3-AS1, SERP1, EIF2A, HIF1A, HCG18, HCG17, PACS2, MTA1, FRMD6-AS1, BRF1, MME, ARMH4, KMT2B, HAUS5, RBM42,
FFAR2, TMEM147, LOC100506469, GAPDHS, SBSN, KRTDAP, DMKN, UPK1A, UPK1A-AS1, ETV2, ZBTB32, COX6B1, ARHGEF26, TGFBR3, FERRY3, RAD51AP1, FGF6, C14orf180, TMEM179, TPH2, RAB21, TBC1D15, MRS2P2, FAABTP, ZFC3H1,
THAP2, BMP4, RTRAF, ACYP1, YLPM1, P2RY1, PRKCH, RAP2B, LINC00226, LSR, SLC44A3, LOC643542, MBNL1-AS1, AADACL2, SLC35F4, TRHDE-AS1, RAD51B, AADACP1, LOC100128682, LINC00648, FADD, ABHD12B, TMX1, PYGL, DMAC2L,
CDKL1, ATL1, MAP4K5, SAV1, NEK9, TYRO3P, LINC00640, NIN, ISL2, ODF4, GBP1, GBP7, GBP2, CPM, MDM2, ARHGEF26-AS1, NRG4, FBXO22-AS1, FBXO22, TRIP11, CATSPERB, MIR4313, CIMAP1C, DNM1P35, MED12L, TMEM121,
LOC100507537, TC2N, FBLN5, FAM161B, GTF2B, RBMXL1, KYAT3, ENTPD5, ZNF410, PKN2, LINC03033, RPP21, SLC33A1, TRIM39-RPP21, TRIM39, SELENOT, TEX22, GMPS, ATP4A, PLCH1, FRMD6-AS2, FRMD6, SHOX2, RSRC1, TAOK1,
AKR7A2P1, EFCAB11, FGF23, TRIM59, MIR4505, RGS6, KCNK10, GAREM1, SPATA7, HISLA, GPR65, CCL2, CCL7, CCL11, ASIC2, TTC8, ANO1, MBNL1, MFSD1, MIR3919, RARRES1, GFM1, LXN, IQCJ, ACOT6,
TMEM266, AADAC, SUCNR1, ACOT4, TRIM9, L2HGDH, KCND3, GBP4, TMED10, LINC01220, FOS, NAALADL2-AS3, MDGA2, LOC100131347, PTGR2, PNMA1, PPP4R3A, LINC01588, LINC01599, VCPKMT, ARF6, POLE2, LRR1, RPS29, RPL36AL,
MGAT2, DNAAF2, LOC100507424, RHNO1, FOXM1, SV2C, SSR3, ETFA, TMEM132E, KCNAB1-AS2, KCNAB1-AS1, BBOF1, ALDH6A1, KCNAB1, DNAL1, CCL8, SOS2, CCL13, NEMF, KLHDC2, KLHDC1, TDP1, MIR4256, WNT2B, KPNA4,
SCARNA7, MLF1, C3orf80, IFT80, MIR15B, MIR16-2, SMC4, SLC16A1, TIGAR, MIR5011, WBP11P1, UNC79, KCNA3, CCDC88C, GPR68, PARP11, MEP1B, DYNC1H1, STARD5, TMC3, ZC3H14, LRIG2, B3GALNT1, IL12A, ECT2,
TIPARP-AS1, TIPARP, ARL14, OTOL1, SHANK2, FGF4, NCEH1, SPATA16, FGF3, SNX33, CSPG4, RPS6KA5, MIR548K, LOC100129345, PPM1L, FAM30A, ST7L, SPTSSB, DGLUCY, SNORA11B, SLC66A1LP, PTX3, PA2G4P4, LINC00886, LARP6,
THAP10, NRIP2, LOC283440, ITFG2, FKBP4, PSMC1, GALC, NRDE2, CCL1, RNF138, CACNA1C-AS1, RNF125, TMEM132E-DT, CACNA1C-IT3, EML5, LINC00642, KCNA10, KCNA2, CYMP, PROK1, SLC16A4, LAMTOR5, KCNC4, LOC440600, RBM15,
NEIL1, MIR631, MAN2C1, GOLGA6D, GOLGA6C, PRMT2IP, COMMD4, TTR, TRAPPC8, B4GALT6, DSG2, SLC25A52, LOC100652770, DSG1, TAFA3, RHOC, MOV10, PPM1J, KCNK13, CAPZA1, GOLGA6A, PRMT8, CRACR2A, B4GALNT3, PTPN21,
LOC643441, SCHIP1, HCN4, IQCJ-SCHIP1, MYEOV, VEPH1, MTHFD2L, TSPAN9, TMEM212, GHSR, TNFSF10, IMP3, MIDEAS, NMD3, HEXA-AS1, CCNL1, LINC00881, LINC00880, FAAP24, MIR4789, SLITRK3, ARL5C, CTTN, ACOT2, CACNA1C-AS4,
SAXO2, MEX3B, UBE2Q2, NEO1, TULP3, PEX5L, ZNF302, CEP89, DCP1B, DSC1, LINC00940, MIR3649, PPFIA1, HPN, FXYD3, ZNF792, SCN1B, FXYD7, FXYD1, LGI4, GRAMD1A, HPN-AS1, LINC00942, FXYD5, SERPINI2,
FBXL14, WNT5B, MISO1, LEKR1, DSC2, LOC283731, GARRE1, TMEM202, ISLR2, ISLR, STRA6, DSG3, SNUPN, ADAM6, PPCDC, SCAMP5, PDCD2L, PLD1, UBL7-DT, UBL7, GPI, SIN3A, MIR630, C6, PTPN9,
ADPGK-AS1, HIGD2B, SCGB1B2P, WTIP, ARIH1, KCTD15, LSM14A, NBPF6, LTO1, FGF19, CCND1, TRHDE, REC114, CSF1, NPTN, TBC1D21, INSYN1, CD276, HEXA, DSC3, USP13, MRPL47, NDUFB5, ACTL6A, GPATCH1,
RHPN2, VAV3-AS1, SMIM3, SLC6A17, PLXDC1, UBA2, MFN1, GNB4, ZNF639, LRRC77P, EFL1, STOML1, TUSC7, LOXL1-AS1, LOXL1, PEPD, CEBPG, CEBPA-DT, KCNMB3, TTC14, CCDC39, CALM1, SCGB2B2, SCGB2B3P, DSG4,
ZBBX, SLC25A24, LINC01192, COQ6, LRTM2, SEMA7A, LOC729739, CYP11A1, LOC400684, ZNF507, PDCD10, KLHL14, ADIPOR2, NINJ2, CELF6, PKM, PARP6, CCDC33, EDC3, CLK3, ARID3B, OR5M10, SENP8, SCAMP2, FAM219B,
MPI, COX5A, RPP25, GRAMD2A, CEBPA, GOLGA6B, RPL22L1, EIF5A2, ADPGK, BBS4, NR2E3, CCDC77, SLC7A10, LRP3, GNG2, CHST8, KDM5A, EEIG2, HENMT1, NUDT19, ANKRD27, RGS9BP, PDCD5, CT62, LRRC49,
AHCYL1, STRIP1, ALX3, UBL4B, GSTM3, EPS8L3, SERPINI1, TSHB, TSPAN2, NBPF4, TDRD12, MIR551B, CACNB1, RPL19, STAC2, GOLIM4, ZMAT3, PRMT6, LINC00904, LOC400685, TTC7B, OR5M11, BCHE, ZNF599, ZNF181,
SLC7A9, LOC91450, SH2D7, IDH3A, ZNF30, DNAJC19, FXR1, CIB2, WDR49, MIR569, LOC645752, TBL1XR1, WDR88, RAD52, MYO9A, MAGI3, CYP1A1, LMAN1L, CYP1A2, ULK3, CPLX3, MIR4513, CSK, FNDC7, PRPF38B,
NGF, TSPAN3, NHLH2, CASQ2, VANGL1, TLNRD1, MESD, MIR4514, CFAP161, OR5M1, OR5M8, DPY19L3, TBC1D2B, CACNA2D4, SLC2A2, TNIK, GSTM5, ACSBG1, IGSF11-AS1, LRRC58, MIR4515, TM6SF1, LINC00578, NR1I2, GSK3B,
FNDC3B, HYKK, CHRNA5, IREB2, PSMA4, GPR156, UPK1B, B4GALT4, LOC253044, LINGO1, DNAJA4, SKIC8, CPEB1, LOC283693, LOC283692, WHAMM, LOC338963, FSD2, SCARNA15, AP3B2, LINC01014, ABHD17C, SIKE1, SYCP1, LINC00597,
SLC22A15, PSTPIP1, MIR549A, ELK2AP, SLC7A14, TTF2, MIR942, TRIM45, CD101, OR5AP2, OR5AR1, OR9G1, OR9G9, CTTNBP2NL, URI1, EGFEM1P, OR5M9, OR5M3, OR9G4, CRABP1, TEX55, CCDC178, CEBPD, UACA, CHRNA3,
CHRNB4, VTCN1, ST20-AS1, MTHFS, ST20-MTHFS, ST20, KCNMB2, AKNAD1, CD58, RAMAC, GSTM4, C15orf40, BTBD1, SPATA42, CFAP91, COX17, POPDC2, PLA1A, ARHGAP31, STXBP3, WNK1, ADPRH, CTSH, MORF4L1, CD80,
TMEM39A, TIMMDC1, POGLUT1, ADAMTS7, MINAR1, MIR184, TMED3, CD2, MIR320B1, RCN2, GPSM2, THSD4, NRAS, CSDE1, MAB21L3, WDR47, TAF13, OR8J1, TMEM167B, OR8K1, SNORD16, RPL4, SNORD18A, SNORD18C, SNORD18B,
CLDN11, FBXL20, MED1, OR8U3, MIR4523, CEPT1, DRAM2, NTNG1, SKIL, BNC1, HDGFL3, PRKCI, AMIGO1, GNAI3, SYPL2, CYB561D1, ATXN7L2, GPR61, H2BP1, FCGR1BP, PHTF1, SYT6, WDR77, C1orf162, PSMA5,
OR8U1, TRIM33, ERC1, ATP1A1, ATP1A1-AS1, MAN1A2, OR4F4, BCL2A1, LINC00927, LINC01160, RTN4, RASGRF1, ANKRD34C, LOC646938, PTGFRN, GNAT2, MIR197, CEMIP, HMG20A, AMPD1, NEU4, SH3GL3, OR8H1, OR8K3, LOC145837,
MIR629, TLE3, SNAPC5, LINC00593, SCARNA14, WDR3, TSPYL6, DIS3L, TIPIN, CFAP276, SCARNA2, LOC100287846, OR5T1, CHI3L2, DENND2D, LRIF1, CD53, DNM1P41, VAV3, GPR160, SAMD7, LOC100128164, SEC62, LRRIQ4, MYBPHL,
SORT1, SARS1, CELSR2, PSRC1, RUMY2, OVGP1, ATP5PB, BCAS2, DENND2C, TENT5C, ELAPOR1, MAP2K1, RAP1A, AMPD2, IGSF3, CIMAP3, PGBP, RPLP1, OR5T3, KIF23, EWSAT1, BCL2L15, PTPN22, OLFML3, AP4B1,
RSBN1, AP4B1-AS1, DCLRE1B, HIPK1, CLCC1, ANP32A-IT1, MIR4312, CORO2B, LSAMP, MIR548AP, RPL23AP32, GDAP2, TBX15, SMAD6, AGBL1-AS1, LOC729911, NLGN1, C15orf61, IQCH-AS1, BCL11B, IQCH, LCTL, ZWILCH, GOLGA6L4, MGC72080,
FEM1B, ITGA11, LOC440300, GOLGA2P7, PHC3, LRRC31, LRRC34, SPAG17, FOXA1, MS4A10, MS4A15, ZFAND6, FAH, EMBP1, ATP5MF, CPSF4, WARS2, MEGF11, ATP5MF-PTCD1, SPESP1, PTCD1, BUD31, PAQR5, GJC3, TRIM4,
OR2AE1, AAGAB, TMEM138, CYB561A3, TKFC, ANP32A, DDB1, MIR5692C2, CYP3A43, CYP3A4, TMEM216, CPSF7, PEAK1, CIMIP6, ARNT2, PGA3, SMAD3, BHLHA15, PML, LMTK2, CALML4, MIPOL1, SLC15A3, CD5, TMEM109,
VPS37C, CD6, PRPF19, TMEM132A, ZP1, CCDC86, PTGDR2, ZKSCAN5, ZNF394, MYNN, TERC, ACTRT3, ZNF789, FAM174B, EML6, TMEM225B, ZSCAN25, CYP3A5, CYP3A7, CYP3A7-CYP3A51P, ZNF655, ZBED8L, PDAP1, NPTX2, ADAM30,
LINC00622, LINC00052, GLCE, PGA4, CLN6, GOLGA6L5P, HOMER2, BRI3, TECPR1, SKOR1, OR8U8, C15orf32, ST8SIA2, LINC00930, LETR1, LINC00924, CIBAR1, RGMA, RBM12B-AS1, RBM12B, LOC100507217, ARPC1A, ARPC1B, PIAS1, HAO2,
HSD3B2, HSD3B1, MIR3609, TMEM130, ZNF697, NBPF7P, REG4, HMGCS2, TEAD4, SDHAF2, MIR3175, SYT7, LRRC10B, MIR4488, UBE2Q2P16, SAXO4, RPLP0P2, VWCE, NOTCH2, MAP2K5, GOLGA8IP, CIBAR1-DT, MYH16, KPNA7, MIR9-3,
MIR9-3HG, LINC00928, RHCG, HSD3BP4, MIR548AV, NMB, LINC00933, WDR73, ASB9P1, MRPS11, MRPL46, BAIAP2L1, PGA5, ZSCAN2, SCAND2P, PEX11A, PLIN1, CLHC1, MESP1, MESP2, WDR93, MIR5094, ANPEP, ARPIN, ARPIN-AP3S2,
AP3S2, OR5T2, RLBP1, ABHD2, FANCI, POLG, TICRR, SMURF1, DET1, IKZF3, CHD2, GRB7, VPS33B, SV2B, UBE2Q2P1, MIR1179, MIR3529, MIR7-2, AEN, ISG20, HDDC3, UNC45A, MAN2A2, FES, FURIN,
PRC1, RCCD1, PRC1-AS1, NEUROD2, PPP1R1B, CDK12, ALPK3, OR11H12, EFL1P1, CACNA1C, IGSF11, PDE8A, ADORA3, ACAN, MFGE8, HAPLN3, NTRK3-AS1, TRRAP, KIF7, SEC11A, PHGDH, SI, BLM, OR5J2, CHIAP2,
SLC28A1, ZNF592, AGBL1, OR5AS1, LINC03103, GAL3ST2, NR2F2, MIR1469, SPIDR, KLHL25, MIR1276, DDAH1, LINC00923, NTRK3, OR8H3, CRTC3, AVPR1A, GABARAPL3, OR8H2, OR8I2, CDH19, MCTP2, IDH2, NGRN, OR8J3,
OR8K5, ZNF710, ZNF774, TCAP, PNMT, STARD3, SPTBN1, ARRDC4, MIEN1, MIR4728, KCNH3, MCRS1, FAM186B, PRPF40B

Low copy number (217):
DPP10, PALMD, PEX7, ANKRD36, STK39, TMSB15A, HDAC8, CTTNBP2, ACTR3BP2, CHTF18, CHAF1A, ZC3H15, ITGAV, GGT8P, FAM133DP, FGD2, PDE7B, ANKRD44, NXF3, RPUSD1, TADA2A, PNPLA1, PCDH11X, CEP112, HLA-DRB5,
OR9Q1, IL16, ADAM9, PRKCG, TBL1X, CD46, EGF, NALF1, LOC285847, FKBP5, ZKSCAN1, ZNF3, ZSCAN21, AZGP1, AZGP1P1, SHROOM2, ZNF185, NTSR1, PVRIG, GPC2, CASTOR3P, GAL3ST4, STAG3, MIR4658, TRAPPC14,
LAMTOR4, COPS6, SPDYE3, EPO, GNB2, POP7, GIGYF1, PILRB, PILRA, PPP1R35, MEPCE, NYAP1, TSC22D4, ZCWPW1, SPACDR, PMS2P1, ACTL6B, MOSPD3, PCOLCE, TFR2, EPHB4, UFSP1, TRIP6, SRRT, SLC12A9,
SH2B2, LOC100289561, MIR4285, SPDYE6, SNX29P1, MBLAC1, CNPY4, SYN3, CLDN15, FIS1, PLOD3, MOGAT3, ZNHIT1, SERPINE1, MIR4653, ACHE, AP1S1, VGF, NAT16, TRIM56, MUC12, MUC17, ANKRD7, PCOLCE-AS1, SAP25,
LRCH4, FBXO24, TAF6, ARMC10, LAMB1, DLD, CBLL1, SLC26A4-AS1, DUS4L, PRKAR2B, HBP1, MYL10, AGFG2, ST7-OT3, ST7-OT4, ST7-AS1, CAPZA2, WNT2, ASZ1, RPL19P12, NAPEPLD, ORAI2, LOC100630923, PRKRIP1, THAP5,
DNAJB9, PNPLA8, CCDC71L, PIK3CG, LINC02903, EPSTI1, LRRC17, DENND1A, BCAP29, PSMC2, SLC26A5, PMPCB, DNAJC2, ST7-AS2, CFTR, AP4M1, LINC01004, LHFPL3-AS2, LHFPL3-AS1, KMT2E-AS1, SLC26A4, EFCAB10, RINT1, GPR22, KMT2E,
CAV2, CAV1, FBXL13, TES, MDFIC, CDHR3, SLC26A3, LOC150776, COG5, PCLO, ATXN7L1, SYPL1, LAMB4, ABCC1, ORC5, GPR85, SMIM30, TMEM168, LSMEM1, MIR3666, SRPK2, MIR106B, MIR25, MIR93, DPY19L2P2,
EIF3IP1, IFRD1, NAMPT, IL1RN, WDR7, LRWD1, ALKBH4, POLR2J, MIR5090, MIR4467, MCM7, PPP1R3A, FOXP2, ST6GAL1, ST7, HCG4B, HLA-DRB6, ZNF277, LSM8, SAMTOR, APOBEC3A, FCGBP, MAGI2, CUX1, RIMBP2,
TFEC, PTCH1, COLEC12, MIR548AI, LOC283922, IFT22, OR2T5, MCTP1, MET, EEF1DP3, LHFPL3, LOC284294, AGMO, FAM185A, RELN, POTEG, NRCAM
